Gene list: Hypersensitive syndrome
Species: Homo sapiens
Database: Enrichr library DisGeNET
Set type: genes associated with a disease
Resource: https://www.disgenet.org

Genes (10):
HLA-C, VIP, MC2R, POMC, APOE, SNX14, HLA-A, HSPG2, MICA, HLA-B
